ZNF273 (zinc finger protein 273)
Homo sapiens, ChEA3 tissue library, colon

Content: genes co-expressed with the factor in samples of this tissue

Co-expressed genes (300):
NMNAT1, TSLIG3C, CMB9-22P13.1, GOSR1, CFAP68, LRTOMT, TMEM105, ATP1A4, C9orf85, ZNF397, CTB-134H23.3, SENP7, RP11-2I17.1, DPH6, CLVS1, PCDHB1, CTRC, TMEM266, C19orf25, NPAT, CIBAR1P2, HLA-L, SENP8, SIGLEC11, SWSAP1,
AC006509.7, TRAPPC5, MTFMT, DOC2A, MRPL42, ZNF100, AC009967.3, MSS51, CARF, NKAP, SUMF1, CTDSPL2, RP5-878I13.1, NDUFB4P1, RP5-994D16.11, MED31, EBPL, ABC7-42404400C24.1, ZNF708, MIXL1, ZNF280D, RIMS2, IL31RA, BCDIN3D, SPACA6,
CA5B, SMUG1, LRRC28, C15orf61, LRRC74B, ZNF546, CEP43, GDPGP1, NUBPL, CSTF1, ANKLE2, NALF1, GAPDHP2, SENP5, FKBP1C, VRK3, APOBEC3D, C2orf68, CXorf38, PIPSL, RP11-266I3.1, ZMAT5, TPM3P1, RP4-701O16.5, ZNF70,
ZNF268, TMA16, RPS15AP6, NTNG1, ZNF329, ANXA2P2, RP11-220D10.1, IGKV1-12, NUDT6, AC096664.1, ZC3H8, ERV3-1, XYLB, DZANK1, IKBKB, NEUROD2, GAPDHP40, RSPH3, KRT18P31, NAP1L6P, PIP5KL1, GDAP2, Z97634.3, TOR1A, TMX2-CTNND1,
CTD-2521M24.4, UQCR10, TADA2A, NUDT8, AP1M1, ZNF429, RP11-154D6.2, HEATR3, THAP7, ANKRD39, RP11-25H11.1, MRPS18C, TZMP1, PPM1N, NSUN4, LYPD4, KRT8P46, RP11-567M21.3, ZNF426, RP11-124D2.7, TSLIG2, MRI1, RNF181, SNRPD1, WIPF3,
GAPDHP63, RP3-499B10.3, WTIP, AARD, LRPAP1, KRT8P34, DNAAF1, ZNF665, POGLUT1, FKBP7, RNF121, SSBP2, NOG, RP11-566K19.12, SNAPC5, ZBTB49, LTC4S, ABHD18, WDR20, PLD5, LRRC47, RPS2P32, TMEM126A, SYT14, SNAP23P1,
SHOX, SH2D3A, METTL25, GAPDHP58, KRT84, GUSBP3, DHRS7B, RNFT2, PDCL, RIC8B, CLEC16A, PCNX2, TBL2, DYNLT2B, ZNF431, ACTL10, RP11-16L9.1, TAF1B, NCBP2AS2, TMED4, RP11-113I24.1, KRT18P34, HERC4, MRS2, LRRC4C,
COX6B2, RPSAP48, CCDC170, RP5-862P8.3, AC073065.3, ZBTB8A, IMP3, ZNF66, TRBV9, C11orf52, GABBR2, TIMM50, FBXO36, ZNF43, RP11-439L8.2, ZNF596, ZDHHC4, EEF1A1P24, AICDA, ZNF829, SPATA17, MTCO1P15, DPP3, RILPL2, CA5A,
BOLA2B, LRRC37A5P, SMIM22, COX7A2, SHPK, BOLL, TEFM, TCF23, MAIP1, ZSCAN22, PXMP4, CSMD1, TMEM25, KRT8P43, ZNF556, ASB3, IAPP, CTSC, ZNF8, RP11-226E21.4, IL9R, PRSS27, MTBP, SPSB1, TRPM7,
SLC35E4, GEMIN6, HSD17B1, ESPNP, KRT8P50, PRRT3, RP11-510I6.2, MTND2P12, AIG1, SMIM7, ZNF26, HSD17B10, SLC6A16, IGKV1-33, AC108479.2, TRIM72, ZBTB25, KRT8P2, C16orf89, LRRC57, MRPL32, RP11-536C10.3, YBX1P1, NDUFC1, ZNF678,
KLHL7, AGO3, NANOG, GRAMD4P3, TTPAL, SCAI, BORCS8, THADA, CHST12, TMEM182, U2AF1, LEMD3, MCMDC2, CFAP97D1, CNNM2, OCIAD2, PCDH11X, SNX29, HPS4, RP11-617J18.1, GTF2H1, CRLF3, EYA3, RP11-47I22.4, YIPF4,
TIMM10B, RP3-417G15.1, ZBTB8B, KIAA0513, CWC15, ZNF554, AL354828.2, RP11-128B16.5, ASTN2, RP11-153I24.5, ZNF519, IRGQ, HNRNPA1P40, LRTM1, DHODH, ING2, CLYBL, CRBN, AP000687.1, GFOD1, FAT3, SMIM12, CFAP107, C15orf40, IGFALS
